Disease: anauxetic dysplasia 3
Species: Danio rerio
Database: Alliance of Genome Resources disease annotations
Description: A spondyloepimetaphyseal dysplasia that is characterized by severe short stature, brachydactyly, skin laxity, joint hypermobility, and joint dislocations and that has material basis in homozygous mutation in the NEPRO gene on chromosome 3q13.
Identifier: DOID:0080963
Synonyms: ANXD3; NEPRO-RELATED CONDITION
Parent terms: is a autosomal recessive disease; is a anauxetic dysplasia
Evidence codes: IEA electronic annotation

Associated genes (1):
- rmp64 (ribonuclease MRP subunit p64): implicated via orthology, IEA based on RMP64 (Hsa)
